Dorsal peduncular area, layer 5
Mus musculus, Enrichr library Allen Brain Atlas

Set type: genes expressed above or below the brain average in a brain structure
Resource: http://www.brain-map.org/

Up-regulated or higher (301):
Plekha2 Cth Klhl21 Mctp1 Lyzl1 Dscaml1 Cxadr Sh3rf1 Cotl1 C14ORF80 Tmem40 Ccar1 Cst6 Tm4sf20 Serpina12 Ormdl1 Eri1 Il11ra1 Tent5b Tysnd1 Mapk3 Stxbp2 Ppfibp1 Foxj2 Rbm18
Stc2 Rpp40 Nagk Lgals12 Ywhab Slc26a3 Hspa13 Kansl2 Surf4 Mmp7 Gtf2h3 S100g Sec61a2 Myot Bend5 Sirpb1a Cep68 Alox12 Gabrr1 Zfr Tmem192 Sox5 Asb7 C8ORF58 Gdf15
Heatr1 Sh2d6 Cpsf1 Svop LOC102288414 Ccl5 Vps29 Cox15 Ehmt1 Six5 Morn4 Mbtps2 Cnrip1 Cdk5rap1 Epha7 Vit Cntn1 Chrna2 Clec1a Entpd1 Nags Cttnbp2nl Dedd Nasp Sp8
Tbk1 C19ORF57 Ndst3 Azin1 Aqp8 Sgms1 Cort Gpbp1l1 Gpr176 Nlgn1 Eipr1 Tcf3 Ets2 Asnsd1 Tmem175 Chsy3 Tsga10 Phf13 Tmem131l Sec61b Mas1 Trak2 Rpl7l1 Gprc5a Gtpbp4
Nt5dc1 Nudt16 Gas2l1 Dyrk1a Kdm5a C17ORF74 Polr1h Tmem245 Rbm45 Or10w1 Ephx2 Morn1 Cdh13 Slc30a10 Apbb3 Grk3 Tjap1 Tmem69 Cdk18 Ccn3 Cbl Ncapg2 Ndufc2 C17ORF58 Tmem127
Rab26 Gng12 Rims4 Copz1 AKR1C3 Cxcl12 Hao2 Nup98 Tslp Or2ag1 Wipi2 Syt17 Agbl3 Pfdn4 Hoxb4 Ccn2 Entpd8 Ankrd45 St7 Cpsf4l Spcs2 Bmp3 Ntpcr Arid3b Cdh16
Cntnap4 Ap1m2 Fubp3 Mrgprd Klhl10 Fxyd5 Pnma2 Pex26 Golga4 Slc3a2 Cct6a Gal3st2 Marchf7 Piwil2 Man2b2 Bmp2 Usp37 Ube2k Btg4 Cs Bbs1 Fbln2 Tmem63c Slc49a4 Gan
Gjb4 Abi1 Tmem121 Tmem94 Rapsn Unc93a Prf1 Snw1 Lrch4 Acbd4 Arvcf Decr1 Rnf183 Pcsk5 Gdpd4 Gnpda2 Papss1 Dock6 Ptgs1 Igsf21 Gins1 Tnr Gpr65 Tarbp2 Plekha3
Flna Kcng1 S1pr3 Med11 Nhp2 Mtx2 Figla Slc60a1 C20ORF194 Sdk2 Imp4 Mcph1 Dicer1 ZNF839 Man2b1 Krt15 Prmt1 SLCO1A2 Dct C14ORF180 Mrm2 Igsf1 Magohb Btrc Mtmr6
Cntn3 Vcl Hspa4 C2ORF44 Slc1a4 Hes1 Tra2b Pik3ip1 Igf2r Bcorl1 Sla Fam3c Rab22a Gadd45g Clec4a2 Fcgr2b Tfpi2 Mbip Tnn Pdgfc Cntrob Hivep1 Pak1ip1 Hip1r Setdb1
Dennd1a Styxl2 Wnt3 Tmem240 Tmod1 Tulp3 Guf1 Rnasel Tex22 Nacc1 Cox19 Cog3 Dcun1d5 Lipt1 Nipal3 ZNF729 Tbx2 Arhgap25 Golm2 Ptp4a3 Prom1 Kcnb2 Thra Ifit1 Chst7
Ptpn1 Cd274 Zbtb33 Armc8 Oxtr Psma8 Top2a Dkk4 Pla2g4c Sgo2a Zmynd15 Slc15a4 Sox11 Zfp786 Ipo5 Smpd1 Psmb6 Dntt Matcap1 Nipsnap2 Camp Ddost St6gal2 Xpc Bak1
Glra2

Down-regulated or lower (300):
Cd83, Il6st, Ube2d2a, Gemin7, DAZ2, Chrac1, Adap2, Dpy19l2, Nrg3, Marchf8, Cdyl, Arrdc2, Ccdc137, Nxt2, Atp4a, Ctsc, Slc16a4, Hps6, Mid1ip1, Krt16, Letmd1, Ppcs, C3, Mcc, Ephb4,
Mtrr, Iqub, Lipk, Mblac2, Slc39a8, Prss36, Cubn, Cep350, Hspb8, Zfp512, Ptgir, Il33, Ush1c, Birc7, Septin6, Ccdc63, Slc25a45, Guca2a, Cfap251, Pla2r1, Epha1, Lrguk, Dach1, Mrgprf, Epha8,
Scn9a, Cysltr1, Ints9, Sfxn4, Nxn, Plpp2, Hemk1, Mtss1, KIAA1751, Gpx6, Ciao3, Pts, Gtf2a1l, Grhpr, Sox21, Riok1, Lrrc32, Gbp7, Kif6, Cd46, Btd, Slc22a5, Elovl1, Pla2g4b, Cfl2,
Wdr64, Il12rb2, Poll, Ift122, Arhgap9, Pdcd2, Tram1l1, Fgb, Fzd9, Foxr2, Or52d1, Arhgap24, Scx, Rcan3, Pdcd1lg2, Kctd5, Crygn, Mtfr1, Npbwr1, Morn2, Clgn, Mtus1, Macrod1, Orc3, Hpn,
ZNF566, Stat1, C6ORF165, Zfp609, Adgrg3, Nfkbib, Prlr, Rnase6, Sstr5, Pparg, Dock11, Fbn1, Med31, Il1r1, Eci1, Syt8, St8sia6, Gck, Aoah, Rfesd, Pnpla7, C6ORF211, Htra2, Nfkbie, Nek11,
Hydin, Slc34a2, LOC100129924, Gcgr, Arhgef19, Recql4, Nudt12, Prr5l, Spef2, Mcf2, Lsm6, Otud7b, Pkib, C1ORF194, Bcam, C2cd3, Fsd2, Krt31, C12ORF66, Kcnj10, Greb1, Tmem126b, Pigt, Ube2i, Pla2g10,
Slc41a2, Pi15, Pno1, Izumo3, Exoc6, Mlxipl, Ncr1, Actl9, Fam89b, Tgm6, Lamb2, Ankrd55, Fam181b, Angptl1, CCT8L2, Satl1, Tnni2, Ccdc54, Asgr1, Tmem207, Grik4, Gcnt3, Crot, Ubac1, Ddx60,
Adpgk, Plac1, Rhod, Lipi, Tgif1, Ip6k3, Ggn, Plekha8, Apcs, Afp, Cited1, Cckar, Elovl5, Sdr9c7, AIM1, Aebp1, Prr15, Slc2a5, Tekt4, Epgn, Lax1, Lrp10, Rhbdf2, Cdkn2d, Ephx3,
Fntb, Ttc34, Tmem167, Zdhhc20, Znhit6, Tssk3, Acsm5, Gsta3, Frrs1, Cfap57, C19ORF18, C4ORF19, Cdkn2aip, Fbxo40, Agmat, Rhoc, Rras, Spg7, Tex101, Ppox, Rbpms2, Hmgcll1, Ggt1, Pop7, Cox16,
Timm17b, Ugt2a2, ZNF606, Oplah, P4ha3, Eef2kmt, Rspo4, Efcab9, Gpld1, Pnpla3, Nid2, Epo, Gldn, Ccdc8, Slc16a6, Adam11, Mrps11, Exosc3, Adipor2, Mphosph6, Gbp4, Fbn2, Tmprss4, Nlrp5, Wnt1,
Sigmar1, Slco4a1, Hcrtr1, Csrp3, Stard9, Rab4b, Krt8, Nudt5, Tlr3, Igfals, Bmp15, Mob3a, Gnat3, Adamtsl4, Slc4a2, Zfp37, Ace, Cables1, Trim28, Slc3a1, Ppp1r14d, Emb, Plin1, Sdsl, Tmem154,
Mme, Ccdc68, Sh2b2, Dbx1, Prkd1, Ubl4b, Il12rb1, Gfra4, Mos, Ampd2, Gpatch2, Kprp, Commd5, Yipf2, Slc6a9, Rbm47, As3mt, Taf13, Ptprcap, Col22a1, Ninl, Fmn1, Cdh22, Ucp3, Ms4a5
